11920564-Table5b
Homo sapiens, Enrichr library GeneSigDB

Study: PMID:11920564
Set type: gene signatures transcribed from tables of published papers
Resource: https://pubmed.ncbi.nlm.nih.gov/22110038/

Genes (25):
ANXA2, BCL11A, CCND2, CHI3L2, CKAP4, CNN3, CSF2RB, DPYSL2, EML2, GSTT1, H2AC19, H2BC10, H2BC11, H3C12, IL10, IPCEF1, ME1, MNDA, RB1, RGS20, SELL, TUBB2A, TUBB2B, UBD, USP6NL
